Organism: Mus musculus
Source: Enrichr library MGI Mammalian Phenotype Level 4 2024
Set type: genes associated with a phenotype
Resource: http://www.informatics.jax.org/

Genes (44):
Tnfsf11 Acan Hspg2 Ccn3 Idua Spry2 Hyal1 Enpp1 Papss2 Derl2 Acp5 Csgalnact1 Spart Comp Flnb Smad3 Fgfr3 Lrp4 Col2a1 Matn3 Dym Fgfr2 Prickle1 Trip11 Cbfb
Col27a1 Col11a2 Col11a1 Cant1 Gnptab Vdr Intu Mia3 Runx2 Mir455 Ghr Npr2 Atf2 Igf1 Mmp14 Ank Ncdn Trps1 Mia

Gene set: Abnormal Chondrocyte Morphology MP:0000166
